GO term: regulation of cell adhesion mediated by integrin
Species: Gallus gallus
Database: Gene Ontology annotations
Description: Any process that modulates the frequency, rate, or extent of cell adhesion mediated by integrin.
Identifier: GO:0033628
Synonyms: regulation of cell adhesion mediated by integrin complex
Parent terms: is a regulation of cell adhesion
Regulates: regulates cell adhesion mediated by integrin
Child terms with annotated genes: negative regulation of cell adhesion mediated by integrin (7); positive regulation of cell adhesion mediated by integrin (13); regulation of cell-cell adhesion mediated by integrin (8)
Aspect: biological process
Evidence codes: IBA biological aspect of ancestor; IEA electronic annotation

Genes annotated directly (5):
- EPHA8 (EPH receptor A8): involved in, IEA
- ITGB1BP1 (integrin subunit beta 1 binding protein 1): involved in, IEA
- LPXN (leupaxin): involved in, IEA
- PLAU (plasminogen activator, urokinase): involved in, IBA
- TESC (tescalcin): involved in, IBA

Further genes annotated to more specific terms (22):
A0A8V0XX09, ACER2, ADA, ADAM9, CD3E, CIB1, CYP1B1, EPHA2, FERMT1, FERMT3, JAM3, LIF, NCKAP1L, NEXMIF, PIEZO1, PODXL, RET, SKAP1, SWAP70, SYK, TGFB2, WNK1
